Neuronal loss in basal ganglia
Homo sapiens, DisGeNET, all sources

UMLS: C2750913
Class: Finding

Score 0.1 to 0.3 (8):
HTT, MAPT, NDUFB8, NDUFS2, SURF1, VRK1, SCO2, NDUFAF3
